Organism: Homo sapiens
Source: Enrichr library COMPARTMENTS Experimental 2025
Set type: proteins located in a subcellular compartment
Resource: https://compartments.jensenlab.org/Search

Genes (1000):
RCC1, GAPVD1, CCDC12, RPS25, EXOSC9, TRIM32, CHD1L, AP2B1, MOK, HBP1, TMC3, STRN3, NIFK, NOC2L, PPP4R2, ETV4, ATXN2, HSP90B1, TMEM87A, DHX9, CITED2, TESK2, GCC1, NAPEPLD, RSL1D1,
EPB41L2, TMA16, LMNB1, SFPQ, CSE1L, SMARCE1, BTNL8, CD63, RPS8, NELFA, DTNBP1, SOS1, GNPDA1, VTI1B, PPIL4, KRT13, RBM12, HELQ, MRPS9, SLC6A14, CDV3, NUDC, MAP1B, NEURL1B, FAM50A,
QKI, ZFR2, TMPO, PSMD6, KRR1, ZNF544, TRIM28, CBX5, ICA1L, IRF2, COG7, GUCA1ANB-GUCA1A, IPO5, RPL10L, CD74, SERBP1, PILRB, CDHR3, AHR, XRCC1, PABPC4, TSPAN18, EPG5, BLZF1, CSDE1,
BRD4, MTA1, RBM26, POMP, ZSCAN21, BORCS6, PKM, LUC7L3, CCNT1, SMCR8, GPATCH4, ANKIB1, SART1, ERCC5, PI4KB, COPS3, NUP188, BCLAF1, FAAP24, SGTA, DAND5, ARGLU1, PSIP1, SPOPL, FAHD1,
PBX1, SRRM1, GSDMC, CAPN14, PTPMT1, WAPL, JPT2, VCF2, NR5A2, MSH6, PUF60, SCIN, MRPL30, CNN3, GTF2I, TBL3, SLC25A31, WDR27, PRDX4, SLC35F4, TIPRL, CREB3L1, UNK, CDKN3, DDX50,
CAGE1, PHF3, IL17RC, FOXP1, IL1R2, CANX, CANT1, TRIM3, LSMEM1, S100A6, CDK5RAP2, SYMPK, PDE8A, SEPTIN12, SYCP2L, FBXL19, NAALAD2, ABCD3, CHTOP, ASMTL, SHROOM1, ITIH1, MAVS, CFAP157, ASXL2,
SRPX2, TXNL1, GINM1, S100A4, RAMAC, PDXDC1, ERC1, TTC27, SF3B6, PPIG, APOA4, TPR, ST13, SEC23IP, SLITRK3, EIF5, RPS6KB1, TFG, ZFHX3, NUP54, SUPT20H, ANLN, RC3H1, LPIN2, APBB2,
API5, EP300, TIPARP, LRRC59, PABPC1, SLC10A3, U2AF1, PCM1, ARMCX3, BOC, MRPL45, FTH1, TOX2, SERTAD4, TREM2, YBX1, RALY, OGDH, EIF3D, EMD, SPACA9, NASP, KIF11, ACBD3, RPUSD3,
WTAP, PSMF1, GORASP1, CALB2, CHAMP1, SUGP2, MEF2C, FUT4, MEF2D, DOCK3, CALHM3, GTPBP8, EIF4ENIF1, MARS1, CEP63, HNRNPR, RAB3C, CWC25, ZDHHC18, NUMA1, ATP5ME, MRPS22, PDS5B, UTP6, HNRNPUL1,
TMEM94, IRF9, YBX3, ILF2, MCOLN2, DUT, MAP4, MIER1, METAP1D, CLOCK, ZNF3, MAPK6, AKAP9, NME7, KAT6A, RPS14, FDX1, MISP, ADNP, WRNIP1, RRP1B, KIF1C, FXYD5, USP36, OPTN,
NUP153, ZCCHC8, SKA1, TMEM98, OCIAD2, BRF2, IGF2BP2, TDRKH, GRSF1, RAD17, MORF4L1, TCEANC, SND1, LRGUK, LAPTM4A, CAMKK2, KIF4B, ATP2C1, CDX2, ZC3H18, KARS1, LBR, ZC3H14, CCDC174, PTPRE,
BICRAL, PHF20L1, CACYBP, RAD23B, KHSRP, GPKOW, NES, JRKL, ZBTB2, DDX18, RBM25, FRMD6, HPS3, FSCN1, RPL15, ELOVL5, AGPS, RARS1, CYP51A1, HSDL2, GBP5, EIF4E, DDIT3, COL11A1, PARN,
KNL1, UBAP1, SEC24C, RBM6, AXIN1, YLPM1, PDCL, EZR, CCDC124, TRUB2, RBM5, MSL1, EXOC4, ZC3H4, KCMF1, CCDC40, AHNAK2, PPM1G, NTPCR, VIM, FKBP3, PGM1, HSF4, DNAJC2, NSMCE4A,
MTA2, SMARCC2, SCAMP2, PPHLN1, UBE4A, FAM135B, VIL1, ANAPC4, DOCK5, ZC3HAV1L, GARIN5A, TFRC, MIS18A, TTC1, CD83, FRYL, PRKCA, SH2D4A, GIGYF1, TSTD1, PCDHB11, HINT2, ANAPC2, OBSCN, RRM2B,
HS6ST2, MYO5C, FHL2, MGMT, SRSF7, SERPINB5, PICALM, TICRR, FGFR4, COX5B, SYAP1, BRCA2, TSLIG3A, CALCOCO2, AKAP4, DCAF5, HNRNPK, STIM2, LRRC46, SARNP, CIAO2B, PSMD7, ADPRS, POLR1F, CCNB1,
DDX42, SCAF8, GTF3C6, ZNF655, PWWP2B, MCMBP, MAML1, RBM48, PLCG1, FIP1L1, FXR1, POLM, HIP1, PTPRH, PNPLA1, PELP1, CLTA, BBS7, NUTF2, RASGRF1, TUFM, LFNG, HDAC9, GOPC, CCDC137,
CCNL1, CREB1, MTDH, RPS10, RPL35, SON, CPOX, CBLL1, EWSR1, SMAD9, RRBP1, CD44, TACC3, G3BP1, BCAP31, BAG3, TRMT44, CCT2, FKBP5, PRPF19, UPF3B, DGLUCY, SRPK1, FKBP4, KNOP1,
SEPTIN9, VAPA, SMTN, ATG2B, NCBP2, CKAP5, UBE2C, FBXO34, MSN, HIVEP3, CAPRIN1, SENP2, ELMOD1, MKI67, PCNT, DDHD2, PDCL3, NKTR, IFI16, SLC30A6, SOAT1, EBNA1BP2, DCAF11, FTSJ3, TEFM,
RBM10, SLC9A5, FADD, JUN, TCF20, P4HA1, UBA1, KIAA1671, UBE3D, PCK2, AHNAK, HNRNPA0, FABP2, NIPSNAP2, GOLM1, MORC3, ZSCAN1, SPTB, MAX, SRSF6, RGMA, TIMMDC1, BARHL2, PDIA3, CARS1,
GCN1, ZC3H15, SCAF11, CDAN1, RACGAP1, HGS, ARID1A, TXNDC11, METTL17, SLC1A5, PDHX, PAPOLA, VPS26C, GABPA, AMPH, YIPF3, IFT20, ID2, DDX17, GALK1, EPS8, ADA, RGS16, SAFB, POLR1G,
ZNF800, GOLIM4, CFAP410, HSPA9, TNFAIP8, NUDT22, POLN, LRRC23, ZNF507, XPO5, ATG7, BPIFB2, ACAA1, ZCCHC7, ARFIP1, CALCOCO1, COX20, CNOT3, LPCAT1, FUT8, TMEM144, INTS12, THRAP3, COG5, SURF2,
JSRP1, NUCB2, AIMP1, BPGM, FYN, HDHD2, VWA5B1, TTC19, PAFAH1B3, GPRC5A, RELA, RBBP7, CTNNB1, PLD5, CSK, CHST12, ERC2, CLCC1, H2AC4, LGI3, SCAF4, USP24, CALU, PDLIM3, TNS3,
FZD6, STIM1, GMEB1, POLR2F, MARVELD3, MCM4, CCDC6, TMEM132C, ZNF821, SIM2, DCTN6, SCG2, RSBN1L, RESF1, CDC45, KRI1, NOP58, YARS1, CS, SLC67A2, CCDC24, ALPK2, PARP14, ACAD9, SHC2,
GARS1, TOMM20, PPP1R21, PSAT1, SMARCC1, DDX1, TKT, DPF2, NLRP10, LARP4, RPL14, RUSC1, NDUFAF2, TSHZ1, LRCH3, POGZ, REXO1, PPP4R3A, PUM1, AKAP8L, CD2AP, ASCC3, HNRNPU, WIPF2, ZFTRAF1,
CTSA, RASEF, EIF4B, ADAMTS1, PPP4R4, FCER2, RTN4, FAF2, TRAP1, SNX1, PRRC2C, GARIN2, WDHD1, SNRPC, CCDC57, GOLGA2, TET2, CCN4, ANKRD2, PEX14, HIBADH, UHRF2, ZNF687, CRYAB, SDF4,
SNX9, HADH, PDPR, SRRM2, FAM3C, MEIS1, SLC16A1, RFK, MDH2, VPS13A, CCDC146, SCRN2, SLC41A3, RBM38, DCXR, NOL8, NDUFV3, GSTP1, VPS37A, BMS1, DEPDC4, NCOR1, GNMT, CNKSR1, HADHA,
IARS2, CHCHD3, CNTN5, QRICH1, ZNF574, TAF1, CDKL5, DMXL1, AKAP12, HROB, ANKMY2, CHCHD2, PEG10, PPP2R5E, LRRC71, TOR1AIP1, CELF1, PPP6R1, WDR93, USP2, DDX56, DPYSL2, ZNF326, LYSMD3, CLPX,
BPNT1, MCM6, THOC1, BICRA, SERHL2, TRAPPC14, CTBP1, TIMM9, CAAP1, ESF1, ABL1, DDX5, LSM14B, IMMT, MCPH1, CDC42EP4, HDGFL2, ZNF584, NPAT, U2AF2, CCDC47, AKAP8, TOMM22, MTIF2, THAP4,
CREBBP, ZNF280A, ARMC10, PHACTR3, KCNG1, TFAM, FASTKD4, SFXN1, RBM15B, OXA1L, PHF20, CCDC86, SIK3, GTPBP2, ALPL, WRN, GRPEL1, GPATCH1, CRYBG2, ZBTB11, CCDC59, SUPT5H, PTBP1, SLC26A8, ZFPL1,
PLCB2, JUND, PTPN1, DNAJC18, SERTAD2, PGM2, MAN1A2, VPS26A, MITD1, CELF3, COX6B1, STX16, THBS2, ALDH6A1, CENPQ, KIF20A, CCN2, PYGL, PPP4R3B, RNF169, NLRP14, FOXO3, EIF2B3, TRIM52, SIN3A,
IFRD2, OTUD3, NAP1L1, DPY19L4, TPD52, PCMT1, EYA3, CEP89, TANC2, VHL, NUP50, BSDC1, PLCH1, FNDC1, SAAL1, SECISBP2L, PM20D1, LRPPRC, GNL2, CORO1B, TCOF1, TAF11, EIF4G1, PES1, GNE,
MAGED2, ZNF317, CFAP97, RPS15, OXR1, SF3A1, HEXIM1, PSMD10, EZHIP, PLIN1, SLC26A2, VAPB, RPS6KA5, GORASP2, LARP4B, RBM8A, CLYBL, STOM, NPM1, SOX9, MCRS1, JPH4, IDH3A, BARX2, LTV1,
NUP35, TMEM43, TNFAIP1, ETHE1, ETFA, G3BP2, TPGS2, CUL4B, AKAP1, H3-4, DDX41, ZNF470, CCDC136, PDS5A, RAD21, CWC22, PSMA5, SUB1, LDLR, NSMAF, SUGP1, PRCC, JAG2, SRRT, ZNF862,
CKAP2L, ATPAF2, NOP56, RAD51, CRTC2, SFTPA2, IRF2BPL, RANBP6, NMT1, GOLGB1, CMTM2, HSD17B4, FUBP1, SHMT2, BZW1, VPS50, CASP8, PPP1R8, GOLGA1, ARHGEF40, TBP, DNAJC9, GALNT2, NDUFB6, ZNF148,
MIPEP, MPHOSPH10, PMEPA1, ANKRD40, TNKS, BCORL1, PROX1, MASP2, ZNF266, TTF1, KRT8, NACC1, SPAG7, ACADM, PYURF, PPM1K, SETD1A, DYRK4, FUS, FBXL4, CALB1, CCAR1, EGFR, RNF208, LRRC41,
LMX1A, POLDIP3, KYAT1, RCAN2, MICOS10, DNM1L, RBM33, USP47, CWC27, MLF2, MRE11, ZNF638, RBBP6, CDC50A, UBQLN2, ANAPC11, NCSTN, HAL, TERB2, HAUS6, FAM9B, KHDRBS1, TOMM70, GNL3, HFM1,
APOOL, ALDH3A1, TGOLN2, SP2, ZMYM3, USF3, CDC25C, RPL22L1, STC2, NOM1, PRPF40A, HDGF, KIAA0586, GRPEL2, GADL1, GRN, PDSS2, GAD1, NDUFAF1, TTI2, BBS4, GPX7, H3C7, LIMD2, HDAC1,
GLYAT, LGALS1, LGMN, TAB1, HSPA5, RBM27, CPLANE2, WDR81, PHB2, SMAD3, RAD9A, BYSL, MRPL50, CEBPE, SRPK2, HNRNPC, EFNB1, SUCLA2, URB1, TJAP1, HSPD1, SMARCB1, ETFB, CFAP119, SFXN4,
RGN, DNMT3A, POLR3C, RECQL, POLR3E, NOLC1, LTA4H, CIC, NONO, PRPF4, KTN1, SETDB1, NPY, WDR31, GOLM2, UBTF, SMU1, POLR2A, RARB, HNRNPM, RAB11FIP1, ATP5F1B, KIF4A, COL14A1, GATAD2A,
AMPD3, LIMA1, SNW1, SLC9A7, WDTC1, KGD4, ECHS1, SLC38A10, TAF15, ATF7IP, LTN1, PFDN2, PPP1R13B, COPE, MAPRE1, NOP16, ADAM19, RNF111, PPP1R42, TSPAN33, NQO1, GFM2, STAU2, DNAI1, CLPP

Gene set: CELLULAR ANATOMICAL ENTITY
